Disease: primary autosomal recessive microcephaly 29
Species: Rattus norvegicus
Database: Alliance of Genome Resources disease annotations
Description: A primary autosomal recessive microcephaly that is characterized by small head circumference apparent at birth and associated with global developmental delay, impaired intellectual development, speech delay, and behavioral abnormalities and that has material basis in homozygous mutation in the PDCD6IP gene on chromosome 3p22.
Identifier: DOID:0051040
Synonyms: MCPH29
Parent terms: is a autosomal recessive primary microcephaly
Evidence codes: IEA electronic annotation

Associated genes (1):
- Pdcd6ip (programmed cell death 6 interacting protein): implicated via orthology, IEA based on PDCD6IP (Hsa)
